Organism: Homo sapiens
Source: miEAA, miRWalk GO mature

microRNAs (18):
hsa-miR-10a-5p, hsa-miR-422a, hsa-miR-27b-3p, hsa-miR-124-3p, hsa-miR-296-3p, hsa-miR-340-5p, hsa-miR-488-5p, hsa-miR-92a-3p, hsa-miR-488-3p, hsa-miR-125b-5p, hsa-let-7f-5p, hsa-miR-132-3p, hsa-miR-19b-3p, hsa-miR-221-3p, hsa-miR-24-3p, hsa-miR-26b-5p, hsa-miR-335-5p, hsa-miR-106a-5p

microRNA set: GO0019825 oxygen binding
